INTS13 (Homo sapiens): relations recorded in MSigDB transcription factor motif sets

INTS13 has its expression controlled by AHR; FOXD3; GABPB1; MTF1; NRF1; PAX4; SMAD1; SP1.